alcohol
Homo sapiens, Harmonizome dataset GeneRIF Biological Term Annotations

A compound in which a hydroxy group, -OH, is attached to a saturated carbon atom. (Chemical Entities of Biological Interest Ontology, CHEBI_30879)

Set type: biological term
Association: gene-biological term associations from literature-supported statements describing functions of genes
Measurement: association by literature curation

Genes (322):
DRD4, RBP4, BRCA2, NRDC, ZNF133, BCL3, FYN, HSD17B10, LEP, TNF, ALDH2, DBH, HTR3A, ANXA6, FKBP5, DRD1, BCHE, PNOC, OPRK1, GATA2, CYP11B2, HOMER2, HMOX1, CXCR4, CNTNAP2,
ADH1C, ALDH3A2, CTNNA2, ADIPOR1, UGT1A1, EFNA5, CYP19A1, CREB1, NTRK2, IL16, GABRG3, ANKRD7, MIR122, FLG, ZNF699, LYZ, APOBEC3B, IL4, ALDH1A2, ERCC5, NEWENTRY, TFAP2B, PON1, HCRT, LIPG,
CNR2, MIR212, ATF2, ANPEP, CDH1, CETP, FOLH1, GLB1, MIR214, SLC18A2, NPY2R, PER3, PCSK9, COMT, VIP, BRCA1, PPARGC1A, PRKCZ, APOA5, GRIN2B, LTF, TTC12, GRIK1, GABRG2, XRCC1,
APOB, IL6, PTGS2, GRM8, SERPINE1, TACR1, SERINC2, NQO1, NPY, GABRG1, TBP, GSTO2, FAR2, GAL, SERPINA1, SRD5A2, SLC6A4, SLC6A3, CCND1, NTSR1, IL2, ERBB2, HEXB, MPDZ, ASTN1,
TGFB1, MIR146A, SLC40A1, FAR1, SERPINF1, ALDH1A1, TP53, GSTT1, NCAM1, KCNMB4, FANCF, NLRP3, PTGDS, GABRA4, GPT, CHRNA5, MTR, CYP1A1, TAS2R13, ARRB2, HTR1A, GSTP1, CRHR1, CHRNB4, APOBEC3A,
GRIN2A, MBL2, ERCC6, IL1B, CHRNA3, OXT, GABRR2, HOMER1, MAOA, SLC29A1, MIR499A, AUTS2, TNIP1, JUN, APP, KRAS, MT-ND2, ANXA1, PHF3, CXCL8, KPNA3, ICAM1, CYP2D6, ADH4, AGT,
NR4A2, HTR2C, GRIN1, HRAS, SLC19A3, NOS2, ANXA2, CD1D, AKR1C3, PER2, GABBR1, SREBF1, OPRM1, TJP1, ACE2, CYP2E1, POMC, MTHFR, RDH12, ALB, CAMK2A, SDHAF3, SGIP1, KLF11, GHRL,
TPH1, PPARD, GJA1, SLC6A2, SHMT1, MAPK8, S100B, DRD3, NPPB, NRXN3, UBAP2, RHOA, GABRR1, MMP9, GAD2, GABRA6, ANKK1, BHMT, ABCA1, HFE, GRIK3, TSC22D3, ADH7, CARTPT, APOA1,
RASGRF2, HNF4A, TAS2R16, EGFR, GABRA1, MAPT, GRIN2D, ING4, SMPD1, FGD4, GRM3, NKAIN1, NPPA, MCM5, VHL, MTRR, HLA-DQA1, IRAK3, CHRNB2, PTP4A1, IGF1, APOC3, GSTO1, HLA-DRA, CRHBP,
GSTM1, GPX1, CYP3A5, MMP2, GGT1, CHRNA4, ADCY7, SNCA, HTR2A, DRD2, CYTL1, CD14, BDNF, PPARA, ALDH1A3, CASP3, CTNNB1, OGG1, TPH2, GABRA2, CHRM2, CHRNA6, ERCC1, MSH6, THSD7B,
GRM2, DHDH, FAAH, APOC1, SGCE, L1CAM, DUSP8, ADH5, LCT, KCNJ6, DNMT3A, TF, HNF1A, FTO, GOT1, CNR1, APOE, KDM4C, RAD23B, AIM2, HTR1B, GHSR, SNAI1, KCNMA1, DDC,
GAD1, LCN2, ADH1A, ADHFE1, KRT18, LTBP1, ABLIM1, CDKN2A, TAS2R38, HTR3B, NPY5R, TACR3, NEUROD2, CLPTM1L, TGFA, YWHAQ, CHRNB3, NGF, CSMD1, OPRL1, DPYSL2, CASR, CYP17A1, GGT2P, KIAA0040,
PNPLA3, OXTR, PDYN, NR3C1, FOXO3, ADH1B, HSD11B1, SRD5A1, CYP1B1, TLR2, TEK, NAT2, SOD2, ADIPOQ, HAMP, CYP3A4, AR, GATA4, BRF1, EPHX1, EYS, LRP8
